phagocytosis, recognition (GO:0006910)
Rattus norvegicus, miEAA, GO Annotations indirect mature

microRNAs (3):
rno-miR-125a-3p, rno-miR-125a-5p, rno-miR-455-5p
